Organism: Homo sapiens
Source: Alliance of Genome Resources disease annotations
Evidence codes: IEP expression pattern

Associated genes (1):
- LTF (lactotransferrin): marker, IEP PMID:19202053

Disease: prostate calculus
Identifier: DOID:13689
Synonyms: calculus of prostate; prostatic lithiasis; prostatic stone; stone of prostate
Parent terms: is a prostate disease; is a lower urinary tract calculus
